Delta14-sterol reductase activity
Saccharomyces cerevisiae S288C, Gene Ontology annotations

Catalysis of the reaction: NADP+ + 4,4-dimethyl-5-alpha-cholesta-8,24-dien-3-beta-ol = NADPH + H+ + 4,4-dimethyl-5-alpha-cholesta-8,14,24-trien-3-beta-ol.

Identifier: GO:0050613
Synonyms: C-14 sterol reductase activity; D14-sterol reductase activity; sterol C-14 reductase activity
Parent terms: is a oxidoreductase activity, acting on the CH-CH group of donors, NAD or NADP as acceptor
Aspect: molecular function
Evidence codes: IBA biological aspect of ancestor; IDA direct assay; IEA electronic annotation; IMP mutant phenotype; RCA reviewed computational analysis

Genes annotated directly (1):
- ERG24 (delta(14)-sterol reductase): enables, IMP PMID:1394506; IDA PMID:32908; IMP (part of ergosterol biosynthetic process; has input 4,4-dimethyl-5alpha-cholesta-8,14,24-trien-3beta-ol; has output 14-demethyllanosterol) PMID:8125337; IEA; 3 more
